Mammalian orthoreovirus 3 Dearing: curated Gene Ontology annotations
Source: UniProt-GOA
Evidence codes: EXP inferred from experiment; IDA direct assay; ISS sequence or structural similarity

ATP hydrolysis activity (molecular function, GO:0016887)
- L3 (Inner capsid protein lambda-1): enables, EXP PMID:9218469

host cell cytoplasm (cellular component, GO:0030430)
- S4 (Outer capsid protein sigma-3): located in, EXP PMID:12719587
- S3 (Protein sigma-NS): located in, ISS
- M3 (Protein mu-NS): located in, EXP PMID:12719587; located in, EXP PMID:28794026

host cell nucleus (cellular component, GO:0042025)
- S4: located in, EXP PMID:12719587

icosahedral viral capsid (cellular component, GO:0019030)
- L2 (Outer capsid protein lambda-2): part of, IDA PMID:16216585

symbiont-mediated suppression of host PKR/eIFalpha signaling (biological process, GO:0039580)
- S4: involved in, EXP PMID:34237110
